Organism: Bos taurus
Source: Gene Ontology annotations
Aspect: biological process
Evidence codes: IBA biological aspect of ancestor; IEA electronic annotation

Genes annotated directly (2):
- CBARP (CACN subunit beta associated regulatory protein): involved in, IBA; IEA
- STXBP3 (syntaxin binding protein 3): involved in, IEA

GO term: negative regulation of calcium ion-dependent exocytosis
Any process that stops, prevents, or reduces the frequency, rate or extent of calcium ion-dependent exocytosis.
Identifier: GO:0045955
Synonyms: down regulation of calcium ion-dependent exocytosis; down-regulation of calcium ion-dependent exocytosis; downregulation of calcium ion-dependent exocytosis
Parent terms: is a regulation of calcium ion-dependent exocytosis; is a negative regulation of regulated secretory pathway
Regulates: negatively regulates calcium-ion regulated exocytosis
